# osmosensory signaling pathway

Organism: Sus scrofa
Source: Gene Ontology annotations
Aspect: biological process
Evidence codes: IBA biological aspect of ancestor; IEA electronic annotation

The series of molecular signals initiated in response to osmotic change.

Genes annotated directly (3):
- ATP1A1 (ATPase Na+/K+ transporting subunit alpha 1): involved in, IEA
- SCN7A (sodium voltage-gated channel alpha subunit 7): involved in, IEA
- TRPV3 (transient receptor potential cation channel subfamily V member 3): involved in, IBA

Identifier: GO:0007231
Synonyms: osmolarity sensing; osmolarity sensing signaling pathway; osmolarity sensing signalling pathway; osmosensory signal transduction; osmosensory signalling pathway; signal transduction during osmotic stress
Parent terms: is a intracellular signal transduction; is a cellular response to osmotic stress
